B.a
Caenorhabditis elegans, WormBase anatomy annotations

cell, anterior daughter of B cell in male

Identifier: WBbt:0006985
Parent terms: is a post-embryonic cell

Genes expressed here (6):
- vab-3 (Paired box protein 6 homolog): WBPaper00031561
- lin-29 (C2H2-type domain-containing protein;Zinc finger transcription factor lin-29): WBPaper00003403
- mab-9 (T-box protein 12): WBPaper00003958
- egl-5 (Homeobox protein egl-5): WBPaper00003426
- lin-17 (Frizzled-4): WBPaper00002543; WBPaper00027345
- mig-5 (Segment polarity protein dishevelled homolog mig-5): WBPaper00027345
